spermatogenic failure 22
Homo sapiens, GenCC gene-disease validity submissions

Identifier: MONDO:0054726

Genes (1):
- MEIOB (meiosis specific with OB-fold): strong (autosomal recessive, Labcorp Genetics (formerly Invitae)) PMID:24068956 PMID:24240703; strong (autosomal recessive, PanelApp Australia) PMID:24068956 PMID:28206990
